# MDAMB415 (part 1 of 2)

Organism: Homo sapiens
Source: Harmonizome dataset Heiser et al., PNAS, 2011 Cell Line Gene Expression Profiles
Set type: cell line
Association: gene-cell line associations by differential expression of gene across cell lines
Measurement: gene expression by microarray

disease: adenocarcinoma (mammary gland primary) (Cell Line Ontology, CLO_0007637)

High expression (1702):
SLC17A4, SYT6, PLA2G3, LYZ, AICDA, SAMD5, MDGA2, ANKS4B, MUC19, LMOD3, SCGB1D1, CLEC4E, CYP4F22, HAVCR1, ITM2A, UGT2B17, UGT2B11, OLFML3, VNN2, COL21A1, CST2, CST4, CLIC6, TSPAN33, IGHMBP2,
LRRC31, SSX1, SGK2, PDE8B, CD36, CYP4B1, SGCZ, ZNF804B, MRPL21, LGR6, DPPA2, CPB2, CPB1, HPGD, GNAT3, KIAA0319, B3GALT1, MIA2, SLC5A11, GPR22, ADH1A, OLFM3, RO60, TYRP1, SLC15A3,
GJB1, RGS7BP, MUC6, NXPH1, SPINK1, HAVCR2, SEMA6A, AGTR1, HABP2, ATP13A4, LIPF, CXCL14, C2, C5, HNF1A, CNTN6, TRPA1, F5, PKHD1, UGT2B7, UGT2B4, TSPAN7, TTR, DPP4, UNC5CL,
ADGRG7, NTS, DDC, SFTPA2, SLC22A4, OR52H1, OR52N5, SOSTDC1, SH3BGRL, TTLL6, AKR1C4, CNGA2, TNIK, GLYATL1, TSC2, HAL, EPS8L3, PPP2R2B, FMN2, MT1A, HSD17B4, ALDH1A1, CDC73, OR4C11, RDH5,
HMGCS2, ANKFN1, FUT6, OR52E8, UBR2, GLRX, SEMA4G, P4HA2, GSTM2, APBB3, SYT13, PLA2G2A, CYP27A1, ABLIM1, OR8B3, DNAJC15, HSPA2, IQCJ, ADD3, ADGRV1, SLC22A5, CYBB, OR52N1, NUAK2, SSX8P,
MID2, XCL1, CTTN, SLC16A4, KRT2, SSBP2, TAS2R13, SLC30A5, OR13C4, ARHGAP26, RAP1GAP, DNAJC12, LMOD1, AP3B1, CERT1, TPCN2, CAPN5, ENPP5, ASRGL1, SLC10A7, GPR15, PLCH1, ARL6IP5, SFTPA1, GCNT3,
RNASE4, SHROOM1, PLA2G10, SLC2A13, APOBEC3C, ENPP4, NSMCE4A, EDN2, ATF7, IL6ST, LEAP2, COBLL1, LNPEP, STIM1, GCA, TRIM23, YIPF3, BAIAP2L2, NAALADL2, PDE5A, MACROD2, ZNF154, GPR149, TMT1B, SEC23IP,
CYP4F12, PLXDC1, RIPK3, PLA2R1, ID3, FRY, KCNK5, PRDX3, SPATS2, CASP9, LRRC4C, CLSTN1, TMEM144, BMP8A, TMEM59, COG5, CHRD, DMXL1, OVGP1, CYP3A5, FAH, MYO6, RAPGEF6, PIK3IP1, ZBTB20,
STARD4, CPT1A, CCDC28A, ESRRG, TRPV2, GLCE, CRYM, UPRT, CLSTN2, ARMC2, TPD52L1, ADH1B, ST6GAL1, TRERF1, SMPDL3A, MBNL3, KLC4, KCNH6, DOP1A, BTBD8, TMEM14A, OR10G7, UBQLNL, ADAMTSL3, CCDC69,
DMRTA1, P2RX4, SH3BGRL2, CLEC3A, NDFIP1, TBX3, HEXA, TIAL1, PDLIM4, NDUFA2, CKAP4, NUP62CL, MATN2, TAPBP, CRYGB, SLC3A1, GSTM1, FBXO8, ARHGEF3, NUCB1, MMAA, AKAP7, KIF12, RNF144B, LMBRD1,
ZCCHC9, PCDH1, NANOGP8, FRRS1, KLF8, CD2AP, ETNK1, SCIN, SLC44A5, CRYGS, TOX3, PRRC1, PITX1, APC, ADGRG5, CAPZB, NR2C1, CST1, LRRK2, ZNF600, WNK4, HPD, FGF7P2, NELL2, CPO,
RNASE1, PPP1R3C, MLLT3, FADD, KCNAB1, ERN2, CDH10, MEPE, SAMD3, PAGE2, PLXNC1, VIL1, CHAD, RNF133, TXLNB, PLAAT5, HAPLN1, SPDYC, GRID2, OR56A3, IL1R2, ZP2, PHC3, SCGB1D2, RARS2,
FOXA3, TRBV3-1, HSD17B13, KIF21A, DEFB130A, NPFF, CD69, HNF4G, GPD1, LTO1, CYP2J2, LMAN2, ASB9, GALNT10, FREM2, REPS2, CBLN2, BRD8, LRP11, TMEM179, ST3GAL5, GNG2, LYSMD3, TEX9, SYDE2,
ZNF211, TAS2R7, FUCA1, MFAP3L, ASTN2, ACVR1B, CYP3A4, NPTN, GDPD2, RNF128, LCP1, PTGER3, DPPA4, SCGB2A2, APOL3, ECHS1, ZNF223, PPFIBP2, DDIT4L, CTSA, UGT2A1, PLAAT4, POLD4, IKZF5, SPARC,
CDC40, MMUT, ZNF81, APOBEC3F, RASIP1, DTWD2, IFT80, SLC2A12, PLPP1, CDC50A, PPT1, CAMK2N1, CHMP7, COBL, SEC24A, ERGIC1, ACSM3, CD47, PDE4D, GLB1L, SLC67A1-AS, GIN1, PPWD1, ST8SIA6, PDE4B,
FGF7, S100G, GSTA1, MON2, BTG2, PRODH, SSX6P, LPP, STEAP2, GSTM3, ANKRD22, ECHDC2, AFF2, GUSB, PCDHB4, ALAD, VTI1A, GLB1, MAN2B2, SSX5, TMPRSS3, GLRX2, GSTA2, PPFIA1, SPINK5,
TACC2, HMGCR, ABCD2, HFE, MUC13, NOD2, B3GALT2, SPAG17, EPB41L4A, NOVA1, ACE, NQO1, TTC14, GRM5, BCAT2, APOL1, GSTM5, B3GALT5, GRAMD2B, ANKS1B, KCNMB3, FSTL4, SERINC1, HEPH, TMCO2,
CAST, SCGB2A1, SLC16A10, SSX3, SLC23A1, PCMT1, SSX9P, SLC61A1, GRK2, RHOXF2B, EGLN3, PRR4, GMPR, CHN2, AGL, NBL1, C4A, MACROH2A1, PPARD, KLHL1, ARFIP1, MTRR, SLC35F5, SDCBP2, AMDHD1,
MAST4, RHOBTB3, BBOX1, RIMS1, LIFR, MAOB, STX7, HOXC5, GOLM1, YTHDC2, CYB5R2, ETFDH, POF1B, LSAMP, AIG1, ARMC9, GSTM4, UTS2, PLCD4, SLC9A1, GM2A, IL36R, TCAF1, RAB18, MEGF10,
UGT2B10, CYP4F8, SLC44A4, TMEM176A, ANKRD30B, CLCA2, UGT2B28, MAT1A, WIF1, PAGE5, GSTA3, SSX2, GABRA2, TMEM176B, MGAM, FGFBP2, CAPN6, HRH4, ME3, RBBP5, ZNF208, GSTA5, ARL9, AKAP9, KCNJ13,
SUOX, ZNF586, TXNDC15, GJB7, BTN3A1, TDRD3, ZNF765, CCDC125, DECR2, MAGI3, PSAP, ARL15, ZNF761, APAF1, FMR1NB, UPK3A, PJA2, RASL11A, PREPL, MED20, OR2A5, ANKRD13D, TESMIN, HTR2B, CASP7,
SENP6, LYPD5, MYNN, MTMR10, ISOC2, GRIA3, ELOVL5, VNN3P, CD52, SELENOP, TM4SF4, ASB8, COPB2, EAF2, HGF, ATE1, CCK, PLA2G5, SLC16A2, VSIG4, UPK3B, RAET1G, DISP1, TMEM116, OR52E6,
HTR1B, ATF7IP, EMID1, THPO, TMEM108, SESN1, APOD, RPS6KA3, NRK, SHPRH, PCLO, GALNT3, VPS13D, MERTK, PDCD4, ENPP1, SCAMP1, B2M, ADRB1, CLN5, CROT, HCFC2, PI4KA, RBP5, ENAM,
UGT2A3, EFHC1, RAPGEF4, NDUFS4, CATSPER3, SLC33A1, PRAMEF14, SLC35B3, CADPS2, DOCK8, TXNDC11, ADAMTS18, TTC6, ARNT2, KSR1, MAGED1, ECE1, TNRC6B, MARCHF6, DACH1, SRI, SMUG1, CASZ1, LHFPL2, ACACB,
PTPRU, ELL2, TBCC, MAP3K13, WHR1, GPAM, SLC35A4, ARHGEF6, ANKRD30A, TRIM3, PLD3, COMMD10, CYSLTR1, PACSIN2, TMEM62, NAIP, KCTD20, HEXB, CDK5RAP2, TEKT3, ATG4A, RERE, VMA22, GABRQ, CEP126,
CA5B, NCAM2, OR52A5, OAT, PDK3, ARRDC3, ATP2C2, C1QTNF2, PRKD1, TRBC1, RBM45, SLC25A35, CD14, ANOS1, STXBP5, HOXC4, RAB4B, RHOD, DEGS2, BTN3A2, RALB, OR4A47, RAB17, RABL3, LRCH3,
RAB2B, COLEC12, SMARCA2, HOXB4, MTG1, ZSWIM6, KGD4, MKNK1, ACAA1, MCTP1, NAPA, HPX, ZCCHC10, AFTPH, EPHB1, QSOX1, MAPK10, ZNF417, HGD, CNKSR1, ZNF550, ATPAF1, PGD, CYB5A, CSAD,
PLCB4, FGF9, UBQLN2, GK, TRIM66, RGS4, MTSS1, LAMP1, GLG1, CYB5D1, CMBL, KLRG2, AGR3, POLK, ERBB4, OR1J2, PKP1, NPR2, ELK4, TSLIG3B, AKR7A3, PPP1R12B, FBXL17, STS, OAS2,
SPOCK2, UPK1B, KCNJ3, TH, RTN1, ARFGEF3, SAP30, CGNL1, SCGN, TSPAN8, CD151, HMGCLL1, ADAMTS19, CHD6, FRMPD3, SLC4A10, IYD, GRPR, VAMP1, CHST9, TEP1, CLK4, ATP6AP2, HOXB3, SNAP23,
POLH, IL2RG, TAF8, NHSL1, RNF185, SNX2, TBCCD1, NCALD, KRT20, MAN1C1, RRBP1, CCND1, TMC7, FGFR2, MACO1, TMC5, CLCN6, NANOGP1, NDST4, SSH3, SYTL5, RASSF6, CACNB3, TENT5A, CSNK1A1,
PTCD2, CTNND1, SLC45A3, COL28A1, FRMD4B, AQP4, MGAT3, CD164, CBX6, ZNF235, SMPD1, CHD9, EIF2AK3, RBL2, IGSF5, SFXN5, ZRSR2, SERF1A, SPRED1, BMP2, XPNPEP1, STAT2, LGR4, SSPN, SEZ6L2,
ERBIN, SMAP1, LYRM7, ZNF10, TMEM131L, MBTPS1, CCL4, IDS, ZNF662, UBR1, RAD17, LRP5L, MIGA1, APOL2, ATG10, TMC4, INE1, GTF2H2, ALB, RNF43, ERMP1, TMF1, ID1, NDUFA1, AKR7A2,
CPA6, MVK, VEZT, CCDC117, KCNC2, ARHGAP1, TESK2, ARHGEF10L, WDTC1, CEACAM1, STYK1, CLU, NEK1, ZRSR2P1, TMEM165, LRRC9, SSX4, FIG4, DDX17, RORB, PINK1, HEBP2, PANK3, MGMT, EPHX2,
SPANXN5, DHX29, KRT86, LENG8, DUSP13B, DUSP18, SLC29A3, MEGF9, IRF2, CTNND2, HDAC1, GCNT2, WFS1, CYFIP2, CLK1, CD63, TENT2, STK38, UQCRC2, COG7, SLC35A2, ZNF608, PIAS1, NHLRC2, LRP2,
GNA14, SHC4, TTC22, DNAH7, GPR18, GOLGB1, ZNF676, ZFAND6, KIAA0319L, P2RX7, LRRIQ1, EFNA5, ARHGEF16, IGLV1-47, FCER1G, DBI, PNPLA8, HARS2, AVIL, RAB5B, TLX1, AARS2, VWA1, PRSS23, FOXI1,
BCAS1, RCOR3, SRA1, RTN4RL1, ZNF460, ANKRA2, ALOX15B, NUCB2, DMPK, ITGBL1, PHEX, ALDH8A1, TTN, IGSF1, RABEP1, SCAMP2, GPBP1, PCDHB5, TMEM161B, CRY2, PCBD2, ADHFE1, KCNMB1, PCSK2, SLC35D1,
CSRP1, B3GNT7, AMN1, SDC3, PCDH20, DCLRE1A, TMED9, YIPF1, HSD17B7P2, ACOT2, ARID2, GSTK1, CRELD1, ACOT12, TBC1D2B, ZSWIM3, IFT20, PLK2, KIF3B, ARSK, MRPS10, C4BPB, TM9SF1, ZFAND3, ATP6V1B1,
IFNA6, HPS3, ETFRF1, ARF4, SUSD3, ADCY2, TGIF2LX, IRAK4, CEACAM6, PDIA3, TRO, OR5T1, CIDEB, ARL6, CAPS2, SIRT4, RCAN3, OR2B6, TSPAN1, FATE1, GBP7, USP54, MSH3, TDRD9, C4BPA,
SNX3, PPBP, NUDT12, HMGCL, OTOR, CALCOCO1, BNIP3L, TRPV4, ZNF226, FABP7, PDSS2, RRH, ENC1, NDUFB5, PRUNE2, GFM2, MOCS1, CCNH, AMBP, RNF183, RIC8B, ATP7B, CRELD2, FGF4, PIGT,
CD46, SSX7, IL13RA1, SYNJ2BP, HSP90B2P, ZMAT2, SCN1A, HOXB2, HM13, CDKL5, CBR4, STK32B, TMEM106A, ACOT1, TMEM270, EIF4EBP3, CDK7, IGLV4-3, PTPRF, ABCB4, OR1S1, DDOST, LRRC4, MCC, SLC25A36,
SAXO6, ATP7A, ZMAT4, PATZ1, DAZAP2, HSCB, PCP4, OR8D1, UNC5B, FFAR2, CCPG1, WFDC10A, RNASE12, SAR1B, TP53INP2, LYZL2, ZNF431, ELAPOR1, GPR171, ILK, MOCS2, USP15, EPC1, HOXB5, RNF217,
TMBIM1, CCNDBP1, CTDSP2, MAP3K1, PRSS21, ACSS1, SP1, PARVA, BBS4, RAET1E, CARD8, IFI6, DCP2, MVP, TRIM5, ABCD3, ZNF449, TM7SF3, RPGRIP1L, GPRC5D, SARDH, SATB1, PLGLB1, ARL1, SLC34A2,
PIK3R1, KLHDC7A, NR2E3, OR7E5P, DGAT2, CATSPER2, ACADSB, MRPL47, RORA, PIK3R3, MORC4, HUS1B, PADI2, AKR1A1, FAM81B, TMT1A, DST, FILIP1L, SAMD13, SACK1E, MASP2, B3GNT3, TRIOBP, CNOT8, DAPK1,
DCTN4, LATS1, AKR1C3, KBTBD4, UTRN, CXCL12, DDO, DMTF1, DBT, ATG12, BCKDHB, QPRT, BIK, DRC3, RNF14, ATP6V0E1, CLCN3, FCHO2, SHOC2, HELB, ANKRD44, CITED2, TSSK1B, LIN7A, CREB3L1,
ARL13A, CDKL4, PRR13, COG3, SLC4A8, ZNF785, IGLV4-69, BDP1, FBXO38, MAGED2, RGS1, PEX7, TPCN1, NMNAT1, CATSPER2P1, IFIH1, CDK2AP1, ITPR2, DLGAP4, FBXO21, KIT, ESPN, SSTR2, TFCP2, USP45,
ZNF132, TICAM2, ABTB1, USP49, SLC5A12, SCARA5, TBPL1, PRKAA1, FAM3B, YIPF5, CCNL2, FER1L6, PDZK1, PCYOX1, MRTFB, CDC42SE2, KLHL13, OR13F1, NIPBL, SLC12A6, SULT6B1, DNAJC10, IDH1, IPO9, NPNT,
TMED6, SMAD5, KCNH7, ZFP14, OR6Y1, ANXA6, ZNF18, ZDHHC6, ARHGAP12, TRIM68, IFNA21, ATP6V0E2, CXXC4, PIK3C2G, ZFYVE16, BSDC1, KIF3A, ST20, FAAH2, SDF4, OR52D1, PGM3, TM4SF18, TSPAN3, SPINT2,
KCNMA1, MTMR3, GOLM2, PMM2, IGSF21, DCHS1, ULBP2, MACF1, LRP1B, HOXB6, FMOD, LDLRAP1, EPB41L2, OR2A25, HIVEP3, MYSM1, CLTB, BTN3A3, SCN2A, WDR72, ZFX, ITFG1, DAOA, PROC, VCX3B,
HYAL1, GHR, HOXC13, SLC12A2, SRC, GALNT12, OR4N4, SLC22A15, PVALB, LIPH, FAM24B, PARP16, NEU1, DOCK1, ULK3, SLC39A11, SUSD2, TUBGCP2, SELENON, SKIL, SNX1, NFATC4, CPEB4, KLHL27, PPP2R2D,
ZNF468, TNFSF10, GSTO2, RNF10, ALG6, NMNAT3, ZNF641, NUDT3, CTTNBP2, GNS, BTBD3, FAM76A, RAET1L, TRIM52, CHMP2A, OR51A2, SLC6A14, OSTM1, NEBL, RBP1, CHCHD1, IQGAP2, ZNF227, TMEM50B, PDIA5,
PFKFB3, OBP2B, AR, TMEM9B, ARF3, OR1E1, SLC36A1, FRK, PDIA4, ATG5, ROGDI, LAPTM5, SEL1L, ZNF221, RP1, L3MBTL3, GBA2, DLG3, TMEM127, LMNB1, CALCRL, CHST3, SIL1, ADCY6, MXRA5,
FAAH, ME1, MIA3, FAABTP, OR4C6, ASB13, IGFBP5, BMPR2, LRRC28, NRXN3, LRGUK, CHFR, NOL12, WWOX, GBP4, LRP6, ZNF805, KATNIP, MARF1, TMEM168, TAFA2, PKIB, LFNG, APOF, PMS2P2,
PDXDC1, TBC1D22B, CBX7, PAX9, MOAP1, RAB20, EPHB3, SEMA6D, ZNF346, TM2D3, CDK5RAP3, MMP13, NECTIN2, GLDN, CHODL, TAS2R9, XK, ZNF230, PARP14, MKLN1, BLNK, CALM1, ANKK1, GFPT1, PPP2R5D,
GPR39, CNOT4, GUSBP1, STMN2, TTC33, NFE2L1, PRKCD, KLHL4, ZCRB1, FAM133A, BEX4, ZMAT5, HERPUD1, PROM1, FLRT3, TMEM131, PROM2, BBS2, SPANXA1, GNPTAB, BMP5, MESD, ARRDC4, STX12, PDZD8,
LNX1, COL5A2, ZSCAN22, SNX14, TCEAL6, SLAIN2, FMO3, RHOU, GCNT1, MAP7, DYNC2LI1, TPP1, FOXO4, ADA2, TBC1D8B, ARMC3, PARP9, CPXCR1, KCTD1, KLHL31, SPTLC2, SIDT1, HPN, COG6, OR4Q3,
CCN6, SPANXC, CYP4Z1, NPPA, DDAH1, PHKA1, ADAM28, BTBD9, PSD4, CLDN2, EPSTI1, ZNF37A, ADAMTS20, TRIB2, HBP1, OR13C3, PCSK6, PNPLA7, CYLD, DPY19L3, RPRM, CTAGE6, RDH16, UCHL5, KLHL9,
MED23, ISCU, CTNNA1, NTRK3, COX5B, VIPR1, MTUS1, MC3R, CD200, ARHGAP18, SLC26A4, ZNF740, CST3, LGALS3BP, ADGRB2, FUT5, COX7C, RASA1, UQCRQ, ZNF772, OR10AG1, OR2T29, SLC35A3, CTSS, MED7,
CAPN8, BTG1, AHDC1, FGF13, CPM, NBPF3, SLC67A1, FGFR4, IL1R1, DENND10, MYORG, CTSK, ZNF615, TBC1D17, PFDN5, S100A6, PAQR8, SNX9, GTF3C6, IL17RB, BUB3, HOXB7, SPATA6, ASTL, PHIP,
CST9, FAM234A, FCGR1A, STK39, CCIN, CPE, TXNIP, TAC3, SEPTIN8, OR4K15, LPXN, ORMDL2, ZNF774, MANSC1, STEAP1, TSPYL2, TCEA3, ZNF549, VCX, TGIF2LY, REPS1, COPB1, LRRC39, TSPAN15, EHHADH,
SLC9A4, ATP8B2, ELOB, MORF4L2, RAB1A, PAFAH2, FAM114A1, PDE6H, RHBDD3, F2RL1, GMPPA, TOM1, PTPRQ, ECT2, BMF, MT1F, UBFD1, PGGT1B, TCP11L2, SLC25A46, IGLV2-33, DEF6, CYP4F11, PPP2CA, PICK1,
SLC29A1, ATP1A1, ADGRG1, SLC17A5, DNAJC19, SACK1F, TAS2R14, PTK7, CHRM1, MTHFS, TTC21B, PAXIP1, LMBRD2, EGF, TMEM63B, PPP1R7, KCNIP2, EXOC2, MRPS18A, CDH23, SULT1A1, SLC60A2, FUCA2, SPATA20, ISOC1,
RNPC3, VIT, CAMP, HLA-J, OR5K2, PHF11, HIVEP2, ZDHHC17, SYNPO2, OR7D2, YPEL2, STXBP4, ZC3H7A, FASTKD3, TNFAIP8, DENND10P1, SCARB1, AFF4, DYNLT3, SNRPN, TCEAL1, PPM1K, FAM107B, ZNRF1, PLD1,
GOLPH3, DNAJC1, CALR, MTCH1, PMP22, TM9SF4, MAP3K7, ERBB3, TAF12, POT1, OR5B21, FTO, OR4C15, EDARADD, FGF12, RNF24, CXXC5, MARCHF8, DEPDC5, GALNT6, NBPF4, UBE2J1, PILRB, SLC2A10, HCP5,
TEAD3, SRPRB, THAP2, TRIM21, DHRS1, ADPGK, TMEM164, SYT1, RETREG3, SLC11A2, ATP5MKP1, SOX13, HMGN3, SPIN3, STK40, SLITRK6, SPTY2D1, CHD1, MBL2, SLC16A1, TDRD5, HINT1, ABCC5, TIMP3, RAB4A,
TSLP, BMAL1, SLC26A5, OR4C12, TIGD6, DENND2D, ZNF222, SGSM3, MAD2L1BP, VPS39, ANGEL2, CPA3, MAN1A2, NPHS2, ZKSCAN1, LRRC1, PTER, CUZD1, GALNT11, NEK7, DAB2, CREB3L2, ITM2B, MIER3, ACO2,
NFKBIZ, TRGV11, GNPTG, SCNN1A, NPL, CCDC83, BSCL2, FBXO6, FAM24A, CDKN1B, RSBN1L, SLC35B2, CCDC92, REV3L, SYTL4, ARHGAP8, PAQR7, EPS8L1, AGR2, POLR2A, TAOK2, SPAG8, IVD, NDUFA3, PPIL2,
SPSB3, CCDC134, PAIP2, ARMCX3, MS4A4A, MAPK13, TMEM80, SOX9, GPR160, STAT6, TXN2, DELEC1, TDRD7, OCIAD1, H2BC3, ANXA9, SELENBP1, TCEAL7, TSPAN14, NAPB, SYVN1, GAS2, MPHOSPH8, OR10AD1, NDUFS1,
EP400P1, OSBPL9, PIGK, VTCN1, GLTP, HDAC3, KLHDC3, ERCC8, KIAA1217, LPGAT1, CETN2, SORT1, NUP43, SLC25A27, ZNF446, FA2H, ZNF99, OTUD5, TFPT, USF3, OR8B2, TP53BP1, IPO11, MPP7, SYT7,
WDSUB1, ZNF300

Low expression (2458):
FNBP1, IMPDH2, NIN, PABPC3, LONP1, LRFN3, HRK, PECR, RBM15B, IFRD2, PABPC1, LRRC8D, RAD54L2, CCDC71, CCDC12, GAS2L2, TEX264, NUDCD1, UCN, OR51V1, SPCS1, YES1, KLHL18, QRICH1, NRIP2,
CDYL, GEMIN6, TMEM115, TMEM65, SCN1B, LIMD1, SLC25A32, INPP5E, TUSC2, PHYHD1, ITGAX, ICAM4, CREB3L3, NCF4, RPL30, ARIH2, LTK, HTR2A, PTPRS, DCAF1, GNL3, USP29, RELT, SLC32A1, RRP9,
ZNF536, ARHGDIG, PHF7, BOK, CDK5R1, SLC4A3, FBP2, SETD2, SPSB4, ACTL7B, RASSF1, TWF2, CELSR3, AMIGO3, SCAP, MAPKAPK3, EXOSC7, TSSK6, RPUSD3, ACAN, CLEC4F, PDIA2, ABCG4, SLC4A7, ATXN7,
CDX2, CYP26C1, SEPTIN1, ABHD6, HYAL2, APEH, MRPS28, TTC9B, KIF7, SLC17A6, DUSP7, ZNF124, FHL3, EIF3G, COLQ, PRKACB, TPRX1, THBS4, SARM1, LRRC2, OR10A4, STX19, CHRNA3, CCDC13, SLC25A26,
RARRES2, VPREB3, POP1, CCDC8, CCDC51, NME6, RNF123, MOS, NPFFR1, TBCD, TICAM1, DUSP22, FBXO24, ZNF503, LACTB2, NXNL1, CETN1, ESR2, HBM, SLITRK3, PEX5L, FOXN1, MALT1, TCF15, RAMP3,
MYBPC3, CEND1, RBM6, KIAA1586, NUDT6, PLVAP, RANBP17, NSUN3, OR5B12, TBKBP1, NCKIPSD, OSBPL5, NFIL3, GALR2, PRELID3A, CLTCL1, KCNK13, KRT24, ABCC6, UBE2Q2, RNF2, RUVBL1, TRAIP, RPA4, GAL3ST3,
GRIN2A, KCNJ1, TFDP2, GLI1, NEUROD2, MEP1B, QARS, RPL3L, CDH20, FNDC4, ZNF57, ATRIP, RASL10B, HABP4, NOX1, MTR, PHKG1, GABRD, PSMD6, LORICRIN, IMPA2, RPL29, HOMER1, EIPR1, B4GALT2,
NCAN, LRRCC1, CARD9, OR2AG1, CMTM5, FRMD7, NRTN, ZMYND19, GRPEL1, DCP1B, GPHN, EFNA2, ADAM11, COL4A3, CDC25A, ANKRD29, CHRNA5, ADA, ARPC5L, KRTAP10-9, BEGAIN, FRZB, MFAP4, PTPN23, RRS1,
SMARCA5, NMT2, MFHAS1, SIAE, IL4I1, IRAG1, SH2B2, GREM1, ZMYND15, THBS2, CHD5, DHX30, KIF15, NOC3L, ZIC4, ITLN1, NEUROG3, EPX, SLC25A28, MXRA7, ANKRD6, TUBA8, DUSP29, CLYBL, FGFRL1,
RIPK2, HOXB9, SOX11, CLDN18, USP13, TPO, BRPF1, RUNX1T1, SLC28A2, TEX14, ZDHHC3, NR6A1, GJA3, RHOA, CD247, SEPTIN11, KCNJ5, MTDH, RIPPLY2, AXIN1, KIF2B, RRAS2, SMARCC1, NEK4, MAP2K4,
OR6S1, NPTX1, ESRRB, DNAJC5G, MYBPC2, NOXO1, RASL10A, KLHL34, RPS3, ZIC2, MAST1, SCN4B, ADRA1D, LHX6, CACNA1B, SEPTIN9, CD19, SNAPC4, HAPLN4, APLN, LRIG3, KCNQ2, NEIL2, PDE7A, CDC14B,
LYAR, EPHA10, MYF5, ACTC1, TECTA, TMEM18, P2RY14, SSNA1, DHDH, RBM5, TSGA10IP, NKX2-3, KCTD15, ISL2, ZNF35, FBXW9, MAP4, TEX13A, UQCRC1, NRGN, GMIP, INTU, PPM1G, PTGER1, PODNL1,
TLCD3A, POU3F1, TRIM54, TATDN2, TMEM59L, TMEM121B, TOX2, CD79B, KISS1R, HEY1, OR10J3, BAP1, OR5P2, FBXO39, DEFB128, SLC7A5, B3GALNT2, CCL8, CRMP1, ONECUT1, CHMP2B, SOX10, RPS7, FLT4, DLX4,
RBP4, CABYR, ANKRD13B, SRL, IRS2, TNPO2, RTN4RL2, LAYN, SF3A2, FBXL14, CYS1, NPTX2, UNC5C, ERC1, SNAPC2, HOXD3, MAFA, EMG1, GUCY2D, SCP2, HRH3, PFN4, LRRC23, CASKIN1, CACNG8,
GATA5, FST, YWHAZ, EMILIN3, RXRG, PHYHIP, GLT6D1, CFAP53, HES4, GPT, NR3C1, BNC1, OR5AP2, TSPAN32, PRKY, TBX2, TRPM5, FSD1, POU4F2, JMJD6, HPS6, GDF1, CRTAM, KRT71, SCG2
